Organism: Homo sapiens
Source: Human Phenotype Ontology gene annotations

Genes with this phenotype in their diseases (6):
- CASR (calcium sensing receptor): Autosomal dominant hereditary chronic pancreatitis (ORPHA:676, occasional)
- CPA1 (carboxypeptidase A1): Autosomal dominant hereditary chronic pancreatitis (ORPHA:676, occasional)
- CTRC (chymotrypsin C): Autosomal dominant hereditary chronic pancreatitis (ORPHA:676, occasional)
- PRSS1 (serine protease 1): Autosomal dominant hereditary chronic pancreatitis (ORPHA:676, occasional)
- PRSS2 (serine protease 2): Autosomal dominant hereditary chronic pancreatitis (ORPHA:676, occasional)
- TRPV6 (transient receptor potential cation channel subfamily V member 6): Autosomal dominant hereditary chronic pancreatitis (ORPHA:676, occasional)

Further genes annotated to more specific terms (20):
- CALR (calreticulin)
- CD55 (CD55 molecule (Cromer blood group))
- CTNNB1 (catenin beta 1)
- EPAS1 (endothelial PAS domain protein 1)
- F5 (coagulation factor V)
- F8 (coagulation factor VIII)
- JAK2 (Janus kinase 2)
- KCNN4 (potassium calcium-activated channel subfamily N member 4)
- MET (MET proto-oncogene, receptor tyrosine kinase)
- MPL (MPL proto-oncogene, thrombopoietin receptor)
- NOTCH1 (notch receptor 1)
- PIEZO1 (piezo type mechanosensitive ion channel component 1 (Er blood group))
- PIGA (phosphatidylinositol glycan anchor biosynthesis class A)
- PIGM (phosphatidylinositol glycan anchor biosynthesis class M)
- PSKH1 (protein serine kinase H1)
- SERPINC1 (serpin family C member 1)
- SH2B3 (SH2B adaptor protein 3)
- SLC4A1 (solute carrier family 4 member 1 (Diego blood group))
- TET2 (tet methylcytosine dioxygenase 2)
- TP53 (tumor protein p53)

Phenotype: Splanchnic vein thrombosis
The term splanchnic vein thrombosis encompasses Budd-Chiari syndrome (hepatic vein thrombosis), extrahepatic portal vein obstruction (EHPVO), and mesenteric vein thrombosis; the word splanchnic is used to refer to the visceral organs (of the abdominal cavity).
Identifier: HP:0030247
Synonyms: Blood clot in splanchnic vein
Parent terms: is a Venous thrombosis
Child terms with annotated genes: Portal vein thrombosis (11); Hepatic vein thrombosis (10); Mesenteric venous thrombosis (3)
